Set: MP:0003918 decreased kidney weight
Species: Mus musculus
Database: Enrichr library MGI Mammalian Phenotype 2017
Set type: genes associated with a phenotype

Genes (51):
Mdm2 Dedd Glis2 Igfbp2 Cyp27a1 Frs2 Bmal1 Kcnq1ot1 REN Psap Mstn Kiss1 Zfp521 Por Ace Chst14 Smad3 Ptgs2 Gdnf Slc4a4 Ret Fgf10 Boc Lin7c Tsc22d1
Trp53 G0s2 Hsd17b2 Agtr2 Lgr4 Lrrk1 Fgf7 Efemp1 Cxcl14 Aprt Slc14a2 Lrrk2 Slc3a1 Atp7a Pou3f3 Rhobtb3 Igf2 Kiss1r Cxcr2 Ghr Tkt Eif3m Prep Sik3 Dnase1l2
Nos3
